ACUGCCC
Mus musculus, miEAA, miRBase Seed family mature

microRNAs (2):
mmu-miR-18b-3p, mmu-miR-6920-3p
